MP_CENTRALLY_NUCLEATED_SKELETAL_MUSCLE_FIBERS
Mus musculus, MSigDB 2026.2.Mm, Mammalian Phenotype Ontology

cell nuclei are located at a position in the center of the skeletal myofiber, instead of their normal location at the periphery of the fiber; may be indicative of centronuclear myopathy

Exact source: MP:0009404

Members (83):
Actmap, Afg3l2, Als2, Ano5, Apobec2, App, Ar, Asah1, Asnsd1, Cacna1s, Capn3, Cav3, Chchd10, Chkb, Cisd3, Col13a1, Col25a1, Col6a1, Col6a3, Comp, Cox14, Cryab, Dag1, Des, Dmd,
Dnm2, Dysf, Epg5, Fbn2, Fhl1, Fkrp, Flnc, Gmppa, Gt(ROSA)26Sor, H6pd, Hspg2, Ighmbp2, Itga7, Klhl31, Lama2, Lamc1, Large1, Lmna, Lmod3, Mbnl1, Mbnl2, Meox2, Mmp14, Mrps34, Mtm1,
Mybpc2, Myf5, Myh4, Nedd4, Nrg1, Obscn, Pabpn1, Pacsin3, Pfkm, Plec, Pomgnt1, Ryr1, Samd4, Scn4a, Scyl1, Selenon, Sgca, Sgcb, Srpk3, Stac3, Stim1, Syne1, Synm, Tcap, Tln2,
Tnnt1, Trim32, Trim72, Ttn, Vapb, Vcp, Xk, Zfp106
